positive regulation of blood vessel branching
Mus musculus, Gene Ontology annotations

Any process that activates or increases the frequency, rate or extent of blood vessel branching.

Identifier: GO:1905555
Synonyms: positive regulation of branching involved in blood vessel morphogenesis; up regulation of branching involved in blood vessel morphogenesis; up regulation of patterning of blood vessels; up-regulation of branching involved in blood vessel morphogenesis; up-regulation of patterning of blood vessels; upregulation of branching involved in blood vessel morphogenesis
Parent terms: is a positive regulation of angiogenesis; is a positive regulation of morphogenesis of an epithelium; is a regulation of blood vessel branching
Regulates: positively regulates branching involved in blood vessel morphogenesis
Aspect: biological process
Evidence codes: IEA electronic annotation; IMP mutant phenotype; ISO sequence orthology; ISS sequence or structural similarity

Genes annotated directly (2):
- Abl1 (Abl proto-oncogene 1, non-receptor tyrosine kinase): involved in, IMP (occurs in retina) PMID:24863063
- Mdk (midkine): involved in, ISS; IEA; ISO

Genes annotated directly: involved in, IEA; ISO (4):
- Ctnnb1 (catenin beta 1)
- Fgf2 (fibroblast growth factor 2)
- Sirt6 (sirtuin 6)
- Vegfa (vascular endothelial growth factor A)
